# PVRL2

Organism: Homo sapiens
Source: Enrichr library BioPlex 2017
Set type: proteins that physically interact with the named protein or belong to its complex
Resource: http://bioplex.hms.harvard.edu/

Genes (11):
ALOXE3, APOD, BTBD1, CDC50B, NECTIN3, PANK2, PICK1, RARS1, SERPINA12, SYPL2, TBC1D22A
